# peripodial epithelium

Organism: Drosophila melanogaster
Source: FlyBase phenotype annotations (phenotypic class, or the anatomical structure affected)

A squamous epithelium that makes up one side of the epithelial sac of which each imaginal disc consists, with the other side being the columnar epithelium that will form the main adult structure generated by the disc (Gibson et al., 2000). The anterior-posterior compartment boundary of each disc runs through the middle of this epithelium. During the third larval instar stage, some of the cells in this epithelium send out long processes, known as lumenal extensions, which traverse the disc lumen to contact the columnar cells of the disc (Gibson et al., 2000). During metamorphosis, peripodial epithelia tend to give rise to parts of the body wall integument (Milner et al., 1984; Gibson et al., 2000).

Genes whose perturbation gives this phenotype (5):
- bowl (brother of odd with entrails limited): bowl<1> (somatic clone, first instar larval stage) PMID:18701548
- hh (hedgehog): hh<ts2> (somatic clone) PMID:11057905; hh<ts2> (heat sensitive) PMID:16236766
- tkv (thickveins): tkv<5> (cell autonomous, somatic clone) PMID:12361606
- EcR (Ecdysone receptor): EcR<unspecified> PMID:9570770
- hep (hemipterous): hep<r75> PMID:15363413

Identifier: FBbt:00001762
Synonyms: peripodial membrane; squamous peripodial membrane
Parent terms: is a squamous epithelium; part of imaginal disc
